RUNX3 (RUNX family transcription factor 3)
Homo sapiens, TransmiR v3, literature

Activated microRNAs (4):
- hsa-mir-146b: PMID 26451077
- hsa-mir-148a: A549, ChIP; PMID 34082012
- hsa-mir-185: PMID 24763054
- hsa-mir-30a: dental pulp stem cells, ChIP; PMID 24447545, 37684540

Repressed microRNAs (1):
- hsa-mir-6780a: 786-O;OS-RC-2, ChIP; PMID 27835887, 29254144

microRNAs reported both ways (1):
- hsa-mir-186: HepG2;Hep3B, ChIP; PMID 28637025, 28977878
